SOHLH2 (spermatogenesis and oogenesis specific basic helix-loop-helix 2)
Homo sapiens, ChEA3 tissue library, osteoblast

Content: genes co-expressed with the factor in samples of this tissue

Co-expressed genes (300):
RP11-342L8.2, SETDB2, RP11-511H9.3, RP1-128O3.6, KRT18P63, SHQ1, ATP5MKP1, FAM186B, TPM3P7, SCAND3P1, RAPGEF5, KLRB1, AC073052.1, FTLP8, RP11-486B10.4, ZNF602P, COL26A1, ANKRD7, VDAC2P1, RP11-402G3.4, CD200R1L, AC007283.4, SETMAR, LAMTOR5P1, CYCSP49,
VN1R80P, RBBP8P1, AC092580.1, RP4-640E24.1, OR2A3P, S100A5, NCOA4, HEATR1, MRPL35P1, RP11-109M19.4, AMOTL1, ENPP2, RPL23AP21, FOCAD, B3GLCT, PACRG, RBBP5, RP11-499O7.4, USP9YP28, CTD-2272D18.2, SYF2P2, TRAK1, CTC-507E2.2, PPFIA2, MZT1P1,
AC124312.1, MRAP2, PDP2, ACACA, KLKP1, KLF12, RP11-263K4.1, UMAD1, KCNK2, RLIM, INIP, ANKRD26P4, KPNA1, UTP25, NPM1P28, UPK3A, TPP2, OR7E22P, RP11-463C8.5, GDI2, SCD, HYCC1, DHX57, SRBD1, IPO11,
PCSK1, AL022578.1, NEK6, RPS3AP54, MIPEP, TMEM200A, XYLB, OR6R2P, RP11-19J3.5, TAF1B, AC108032.1, AC007919.19, TOMM22P2, MYO1B, GOLGA8DP, MSR1, CAMK2D, GDF5, TIAM1, CTC-209L16.1, SLC39A10, ERCC4, SHROOM2, AP002884.2, OR6L1P,
C3orf38, DCAF4, SYS1, STEAP1B, GEMIN8, ATR, GPD1L, RP1-315G1.1, KCNV2, CSNK1G1, TOPORS, HMGB1P7, MTRR, IGKV1D-39, ARPC3P1, LAMA1, IQCH, SNRPCP11, DCAF11, RP11-117N2.2, PTPN2P2, RP11-93O14.1, RPL7P14, CLRN1, WDR36,
RBM27, ZNF736P10Y, RP11-57B24.2, RP11-40B20.1, ASXL2, ZNF106, RP11-139F4.2, NOL10, BAG4, RP11-757F18.3, RP11-347C18.4, CRNKL1, CTB-55P19.1, MCHR2, PLEKHG7, CAPRIN1, RP5-837I24.1, SNX25P1, GALP, SNRPGP9, SNTG2, WWOX, CAB39L, NRG1, RP11-345J4.6,
PRKAG1, SOD2P1, RP11-447G11.1, GLCE, TM4SF18, VPS35, PAK3, MSMO1, FOXN2, PYGO1, RP11-377K22.2, TIMM10B, DTD2, SERINC4, TGS1, C1GALT1, AC007325.3, AC023491.1, KIAA0586, CPSF2, RP5-1087E8.2, TOMM70, OMP, GRPEL2, RPL35AP23,
DDX43P1, CDC42, HMGCR, PA2G4P4, OR10B1P, MBNL3, JAKMIP2, FAM149A, CYP20A1, HMGN1P7, RP11-126F18.2, CMTM6, AC006116.20, KNOP1P2, ZNF184, AQR, AC008171.1, HDLBP, USP28, CD99L2, GNL3L, FAM114A2, RPL12P29, NBN, RP11-474L23.3,
OPA1, CYP2C19, DUSP15, RP11-293B7.1, ABCC4, EGLN3P1, HMGB3P14, CHP1, RP1-97D16.1, MICU1, C16orf96, AC073135.2, NSFP1, BZW1P2, AC005077.8, STX8P1, AC110620.1, RP11-328J14.2, NSF, TMLHE, GAS2L3, SPOPL, DNAI3, SDHCP2, BLTP2,
CNOT2, CYP51A1, PIBF1, EFR3A, L1TD1, ACTG1P13, BP-2171C21.5, ZNF252P, MCPH1, TTC12, ACOX1, RP11-1109M24.14, AC093166.2, CFAP97, MSH3, AL109923.1, TTC27, MRPL49P2, RNLS, PTPRQ, RP11-429P3.2, EPYC, MTND3P22, RP5-1049G16.4, ESRP1,
USP32, TAF9BP2, IGHV3-23, SOCS5, ZNF407, RP11-438J1.1, FAM151B, FBXO4, ACTG1, IFNA20P, RP11-206P5.1, ACO1, TESK2, TTC3, ZNF285CP, NDUFS1, TET1P1, RPS6KC1, RPS23P10, PANK1, FTCDNL1, RMP64, SNX12, ELP3, ZFAT,
RP5-1173P7.1, ZBTB33, TMEM35A, ANAPC1, AK3P3, FADS1, RP11-708J19.3, AC017078.1, FASN, VPS35L, RP11-681L4.1, ZSCAN31, MTATP6P21, EIF4EBP2P1, HNRNPA1P31, IGKJ3, RP11-162D9.1, RP11-681H10.1, RP11-753G20.2, KBTBD4, PLSCR5, CADPS2, HIGD1AP16, RP11-452J6.2, ZNF519P4
